Unverricht-Lundborg disease
Homo sapiens, Enrichr library Rare Diseases AutoRIF Gene Lists

Set type: genes associated with a disease
Resource: https://amp.pharm.mssm.edu/geneshot/

Genes (74):
NUCLEOLIN, KCNQ3, CLN3, MSC, NHLRC1, KCNC1, PRDM8, EMP1, TWNK, CLN6, GAN, C3, PWP2, GLRA1, SACS, CASP1, POMC, CUX1, PAM, SRI, PRKN, SP1, PFKL, STS, GFAP,
CA1, NFU1, KCNQ2, NAV1, PRICKLE1, TAT, SCN1B, CASP3, EPM2A, CBS, CSTB, MECP2, ARG1, SNCA, TG, EPO, NOS2, CTH, CGA, CD68, CTSL, MX1, SV2A, COIL, SCARB2,
SCN1A, DMPK, JAK1, PCDH19, CHRNA4, HSPA5, CLN5, PIR, NLRP3, MAL, CTSH, CST6, C1QB, CLN8, CTSB, KCNA1, CTSK, TMPRSS3, SIL1, CXCL13, FUS, IRF7, CST3, STAT1
